# Dll3

Organism: Mus musculus
Source: miEAA, miRTarBase mature

microRNAs (8):
mmu-miR-1195, mmu-miR-139-5p, mmu-miR-1929-5p, mmu-miR-3082-5p, mmu-miR-3089-5p, mmu-miR-363-5p, mmu-miR-5135, mmu-miR-804
